GO term: core TFIIH complex portion of holo TFIIH complex
Species: Macaca mulatta
Database: Gene Ontology annotations
Description: The core TFIIH complex when it is part of the general transcription factor TFIIH.
Identifier: GO:0000438
Synonyms: SSL2-core TFIIH complex portion of holo TFIIH complex
Parent terms: is a transcription factor TFIIH core complex; part of transcription factor TFIIH holo complex
Aspect: cellular component
Evidence codes: IBA biological aspect of ancestor; IEA electronic annotation

Genes annotated directly (3):
- GTF2H2 (general transcription factor IIH subunit 2): part of, IBA
- GTF2H3 (general transcription factor IIH subunit 3): part of, IEA
- GTF2H4 (general transcription factor IIH subunit 4): part of, IEA
